Perindopril Action Pathway
Rattus norvegicus, SMPDB, Enrichment Map gene sets

Identifier: SMP0000152
Note: members projected from human orthologs

Genes (3):
- Ace (angiotensin I converting enzyme)
- Agt (angiotensinogen)
- Ren (renin)
